# ATP-dependent FeS chaperone activity

Organism: Danio rerio
Source: Gene Ontology annotations
Aspect: molecular function
Evidence codes: IEA electronic annotation

Binding to and delivering metal ions to a target protein, driven by ATP hydrolysis.

Genes annotated directly (2):
- nubp1 (nucleotide binding protein 1 (MinD homolog, E. coli)): enables, IEA
- nubp2 (nucleotide binding protein 2 (MinD homolog, E. coli)): enables, IEA

Identifier: GO:0140663
Synonyms: ATP-dependent FeS carrier activity
Parent terms: is a metallochaperone activity; is a ATP-dependent activity
